Organism: Mus musculus
Source: Gene Ontology annotations
Aspect: molecular function
Evidence codes: IBA biological aspect of ancestor; IDA direct assay; IEA electronic annotation; ISO sequence orthology; ISS sequence or structural similarity

Genes annotated directly (10):
- Nploc4 (NPL4 homolog, ubiquitin recognition factor): contributes to, ISO; IEA
- Ubqln4 (ubiquilin 4): enables, IEA; ISO
- Rnf31 (ring finger protein 31): enables, IBA
- Mindy2 (MINDY lysine 48 deubiquitinase 2): enables, ISS; IEA; ISO
- Vcp (valosin containing protein): enables, IDA PMID:12847084; IEA; ISO
- Ubxn1 (UBX domain protein 1): enables, IBA; IEA; ISO
- Zfand2b (zinc finger, AN1 type domain 2B): enables, IDA PMID:26876100; IEA; ISO
- Ikbke (inhibitor of kappaB kinase epsilon): enables, IDA (occurs in lung; has input Trim6; happens during WBls:0034340) PMID:24882218; IEA; ISO
- Mindy1 (MINDY lysine 48 deubiquitinase 1): enables, ISS; IEA; ISO
- Ufd1 (ubiquitin recognition factor in ER-associated degradation 1): enables, IDA PMID:12847084

Complexes and other annotated entities (1):
- Vcp-Npl4-Ufd1 AAA ATPase complex: enables, IDA PMID:12847084

GO term: K48-linked polyubiquitin modification-dependent protein binding
Binding to a protein upon poly-ubiquitination formed by linkages between lysine residues at position 48 in the target protein.
Identifier: GO:0036435
Parent terms: is a polyubiquitin modification-dependent protein binding
